# PMC6889286 F2

Organism: Homo sapiens
Source: Enrichr library PFOCR Pathways 2023
Set type: genes read from a pathway figure of a published paper
Resource: https://pfocr.wikipathways.org/

Genes (13):
ROS1, ALK, RET, AXL, EGFR, MTOR, BRAF, MET, PTEN, NTRK1, STAT3, MMUT, FGFR3

Study: PMC6889286
